GO term: cytoplasmic pattern recognition receptor signaling pathway
Species: Danio rerio
Database: Gene Ontology annotations
Description: The series of molecular signals initiated by the binding of a ligand from another organism to a cytoplasmic pattern recognition receptor (PRR). PRRs bind pathogen-associated molecular pattern (PAMPs), structures conserved among microbial species.
Identifier: GO:0002753
Synonyms: cytoplasmic pathogen receptor signaling pathway; cytoplasmic pattern recognition receptor signalling pathway; cytoplasmic PRR signaling pathway; cytosolic PAMP receptor signaling pathway; cytosolic pattern recognition receptor signaling pathway
Parent terms: is a pattern recognition receptor signaling pathway; is a intracellular receptor signaling pathway
Child terms with annotated genes: cGAS/STING signaling pathway (1); inflammasome-mediated signaling pathway (1)
Aspect: biological process
Evidence codes: IDA direct assay; IEA electronic annotation

Genes annotated directly (2):
- mavs (mitochondrial antiviral signaling protein): acts upstream of or within, IDA PMID:23091644 | involved in, IEA
- sting1 (stimulator of interferon response cGAMP interactor 1): acts upstream of or within, IDA PMID:23091644

Further genes annotated to more specific terms (1):
nlrp3
